Gene list: ray neuron type B(WBbt:0006973)
Species: Caenorhabditis elegans
Database: WormEnrichr library Anatomic Associations WormBase 2018
Set type: genes associated with an anatomical structure

Genes (41):
- nphp-2 (ANK_REP_REGION domain-containing protein)
- daf-19 (RFX-like transcription factor daf-19)
- mec-6 (Mechanosensory abnormality protein 6)
- ccpp-1 (Cytosolic carboxypeptidase 1)
- flp-6 (QQDSEVEREMM)
- che-13 (Intraflagellar transport protein che-13)
- mab-21 (Protein male abnormal 21)
- bbs-5 (BBSome complex member bbs-5)
- osm-5 (Intraflagellar transport protein 88 homolog)
- bbs-2 (BBSome complex member bbs-2)
- stam-1 (Signal transducing adapter molecule 1)
- tbb-4 (Tubulin beta-4 chain)
- arl-6 (ADP-ribosylation factor-like protein 6)
- dop-4 (Dopamine receptor 4)
- arl-13 (ADP-ribosylation factor-like protein 13B)
- pkd-2 (Polycystin-2)
- mab-3 (Protein male abnormal 3)
- sop-3 (Mediator complex subunit 1;Mediator of RNA polymerase II transcription subunit 1.1)
- unc-130 (Forkhead box protein unc-130)
- bbs-1 (BBSome complex member BBS1)
- ten-1 (EGF-like domain-containing protein;Teneurin-1;Tox-GHH domain-containing protein)
- atp-2 (ATP synthase subunit beta, mitochondrial)
- osm-9 (Ion transport domain-containing protein)
- nphp-4 (uncharacterized protein)
- nphp-1 (Nephrocystin-1-like protein)
- cwp-5 (Coexpressed With Polycystins)
- ida-1 (Receptor-type tyrosine-protein phosphatase-like ida-1)
- gly-2 (Alpha-1,6-mannosylglycoprotein 6-beta-N-acetylglucosaminyltransferase)
- eat-20 (Abnormal pharyngeal pumping eat-20)
- che-2 (WD_REPEATS_REGION domain-containing protein)
- mab-20 (Semaphorin-2A)
- flp-5 (GAKFIRF-amide)
- ceh-13 (Homeobox protein ceh-13)
- klp-6 (Kinesin-like protein)
- osm-12 (BBSome complex member bbs-7)
- bbs-8 (Tetratricopeptide repeat protein 8)
- ins-2 (putative insulin-like peptide beta-type 2)
- flp-17 (FMRF-Like Peptide)
- ldb-1 (LIM domain-binding protein 1;LIM interaction domain-containing protein)
- tba-6 (Tubulin alpha chain)
- lov-1 (Location of vulva defective 1)
